# Creb1 (cAMP responsive element binding protein 1)

Organism: Mus musculus
Source: DoRothEA
Confidence scale: A (highest, curated) to E (lowest, predicted from motifs or co-expression)

Confidence A, negative mode of regulation (3):
- Hmox1 (heme oxygenase 1)
- Jun (Jun proto-oncogene, AP-1 transcription factor subunit)
- Plat (plasminogen activator, tissue)

Confidence A, positive mode of regulation (71):
- Flt1 (FMS-like tyrosine kinase 1)
- Vegfa (vascular endothelial growth factor A)
- Tg (thyroglobulin)
- Aqp2 (aquaporin 2)
- Il6 (interleukin 6)
- Bdkrb1 (bradykinin receptor, beta 1)
- H2-Ab1 (histocompatibility 2, class II antigen A, beta 1)
- Uxt (ubiquitously expressed prefoldin like chaperone)
- Il10 (interleukin 10)
- Dbh (dopamine beta hydroxylase)
- Aqp3 (aquaporin 3)
- Cpt1a (carnitine palmitoyltransferase 1a, liver)
- Ppp2ca (protein phosphatase 2 (formerly 2A), catalytic subunit, alpha isoform)
- Ifng (interferon gamma)
- Nf1 (neurofibromin 1)
- Pck2 (phosphoenolpyruvate carboxykinase 2 (mitochondrial))
- Ccl5 (C-C motif chemokine ligand 5)
- Ins2 (insulin II)
- Il5ra (interleukin 5 receptor, alpha)
- Ren1 (renin 1 structural)
- Il2 (interleukin 2)
- Msmb (beta-microseminoprotein)
- Ccnd1 (cyclin D1)
- Pck1 (phosphoenolpyruvate carboxykinase 1, cytosolic)
- Dio2 (deiodinase, iodothyronine, type II)
- Cyp11a1 (cytochrome P450, family 11, subfamily a, polypeptide 1)
- Nr4a2 (nuclear receptor subfamily 4, group A, member 2)
- Trh (thyrotropin releasing hormone)
- H2-Ea (histocompatibility 2, class II antigen E alpha)
- Nr4a3 (nuclear receptor subfamily 4, group A, member 3)
- Vip (vasoactive intestinal polypeptide)
- Slc20a1 (solute carrier family 20, member 1)
- Cyp19a1 (cytochrome P450, family 19, subfamily a, polypeptide 1)
- Ptgs2 (prostaglandin-endoperoxide synthase 2)
- Bcl2 (B cell leukemia/lymphoma 2)
- Npy (neuropeptide Y)
- Rarb (retinoic acid receptor, beta)
- Rrm2b (ribonucleotide reductase M2 B (TP53 inducible))
- Spry2 (sprouty RTK signaling antagonist 2)
- Th (tyrosine hydroxylase)
- G6pc1 (glucose-6-phosphatase catalytic subunit 1)
- Pdyn (prodynorphin)
- Erbb2 (erb-b2 receptor tyrosine kinase 2)
- Pcsk1 (proprotein convertase subtilisin/kexin type 1)
- Adra1a (adrenergic receptor, alpha 1a)
- Ciita (class II transactivator)
- Nts (neurotensin)
- Cyp17a1 (cytochrome P450, family 17, subfamily a, polypeptide 1)
- Ucp1 (uncoupling protein 1 (mitochondrial, proton carrier))
- Muc5ac (mucin 5, subtypes A and C, tracheobronchial/gastric)
- Cdk11b (cyclin dependent kinase 11B)
- Hpgd (hydroxyprostaglandin dehydrogenase 15 (NAD))
- Ins1 (insulin I)
- Egr1 (early growth response 1)
- Mitf (melanogenesis associated transcription factor)
- Nolc1 (nucleolar and coiled-body phosphoprotein 1)
- Pold2 (polymerase (DNA directed), delta 2, regulatory subunit)
- Slc19a1 (solute carrier family 19 (folate transporter), member 1)
- Etv3 (ets variant 3)
- Cga (glycoprotein hormones, alpha subunit)
- Psen1 (presenilin 1)
- Cxcr4 (C-X-C motif chemokine receptor 4)
- Cd4 (CD4 antigen)
- Bdnf (brain derived neurotrophic factor)
- Fos (Fos proto-oncogene, AP-1 transcription factor subunit)
- Star (steroidogenic acute regulatory protein)
- Muc4 (mucin 4)
- Fn1 (fibronectin 1)
- Ugt8a (UDP galactosyltransferase 8A)
- H2-Ob (histocompatibility 2, O region beta locus)
- Odc1 (ornithine decarboxylase, structural 1)
